# ion homeostasis

Organism: Danio rerio
Source: FishEnrichr library Phenotype GeneRIF Predicted zscore
Set type: genes predicted for the term from their co-expression with genes already linked to it

Genes (95):
gatm, dlx4b, fabp1b.1, cav1, notch2, lama1, flncb, fbn3, plxnb2a.1, col18a1a, erbb3a, grhl1, cers2b, dlx5a, pdgfrb, smo, dusp6, alcamb, ptch2, erbb2, itgav, mvp, frem1b, csad, ybx1,
mmp15b, cavin1b, gata5, myh9a, plod1a, akt2, ltbp3, wls, arf1, cd2ap, creb3l2, lbx2, igf2bp1, dag1, wwtr1, prdm5, lama5, net1, tp63, yap1, efnb2b, fzd7a, rab11a, il6st, ntn2,
prps1a, sec31a, rock2a, wnt5b, frem3, fn1a, krt8, tnfrsf1a, col12a1b, dlx3b, sulf1, myo1cb, nkx2.7, jam3b, ebf2, slc2a10, ppp2r3a, macf1a, tars1, gfpt1, cemip2, pkd2, lamb1a, notch3, paics,
unc45b, fzd2, kdr, gli2a, gli2b, mmp2, tfap2c, met, angptl2b, gna12a, jupa, hoxb1a, meox1, wnt3a, greb1, ism1, vclb, zbtb16a, canx, itga6b
